Organism: Homo sapiens
Source: Harmonizome dataset GeneSigDB Published Gene Signatures
Set type: PubMedID
Association: gene-PubMedID associations by PubMedID of publication reporting gene signature
Measurement: association by data aggregation

Genes (147):
- HSP90B1 (heat shock protein 90 beta family member 1)
- MTMR11 (myotubularin related protein 11)
- TGFBR2 (transforming growth factor beta receptor 2)
- CDC42BPA (CDC42 binding protein kinase alpha)
- ZWINT (ZW10 interacting kinetochore protein)
- DUSP4 (dual specificity phosphatase 4)
- TPX2 (TPX2 microtubule nucleation factor)
- TCP1 (t-complex 1)
- THUMPD1 (THUMP domain 1 NAT10 acetyltransferase adaptor)
- RET (ret proto-oncogene)
- PTK6 (protein tyrosine kinase 6)
- BUB3 (BUB3 mitotic checkpoint protein)
- MUC1 (mucin 1, cell surface associated)
- ATP1B1 (ATPase Na+/K+ transporting subunit beta 1)
- GPX3 (glutathione peroxidase 3)
- SSTR4 (somatostatin receptor 4)
- SMPDL3B (sphingomyelin phosphodiesterase acid like 3B)
- ITGA6 (integrin subunit alpha 6)
- DGCR2 (DiGeorge syndrome critical region gene 2)
- VIL1 (villin 1)
- HEG1 (heart development protein with EGF like domains 1)
- TOM1L1 (target of myb1 like 1 membrane trafficking protein)
- PLA2G4A (phospholipase A2 group IVA)
- HLA-DOA (major histocompatibility complex, class II, DO alpha)
- CLDN3 (claudin 3)
- GSTP1 (glutathione S-transferase pi 1)
- PDE4D (phosphodiesterase 4D)
- SMC3 (structural maintenance of chromosomes 3)
- S100P (S100 calcium binding protein P)
- DPYSL2 (dihydropyrimidinase like 2)
- CDH17 (cadherin 17)
- HMGB2 (high mobility group box 2)
- HSD11B2 (hydroxysteroid 11-beta dehydrogenase 2)
- MCM6 (minichromosome maintenance complex component 6)
- PITRM1 (pitrilysin metallopeptidase 1)
- CAVIN1 (caveolae associated protein 1)
- CHST3 (carbohydrate sulfotransferase 3)
- USH1C (USH1 protein network component harmonin)
- ADK (adenosine kinase)
- PTPN13 (protein tyrosine phosphatase non-receptor type 13)
- CDKL2 (cyclin dependent kinase like 2)
- MFAP4 (microfibril associated protein 4)
- MALL (mal, T cell differentiation protein like)
- ITGA3 (integrin subunit alpha 3)
- ANK3 (ankyrin 3)
- TCF25 (TCF25 ribosome quality control complex subunit)
- CDX2 (caudal type homeobox 2)
- KLK11 (kallikrein related peptidase 11)
- QKI (QKI, KH domain containing RNA binding)
- ATP10B (ATPase phospholipid transporting 10B (putative))
- MYO1A (myosin IA)
- CCSER2 (coiled-coil serine rich protein 2)
- GMPS (guanosine monophosphate synthase)
- VEGFA (vascular endothelial growth factor A)
- CALCA (calcitonin related polypeptide alpha)
- CKS2 (CDC28 protein kinase regulatory subunit 2)
- PALM2AKAP2 (PALM2 and AKAP2 fusion)
- APLP2 (amyloid beta precursor like protein 2)
- SFTPB (surfactant protein B)
- STIP1 (stress induced phosphoprotein 1)
- PLA2G10 (phospholipase A2 group X)
- GRAMD4 (GRAM domain containing 4)
- MECOM (MDS1 and EVI1 complex locus)
- LGALS4 (galectin 4)
- MYOF (myoferlin)
- CEACAM1 (CEA cell adhesion molecule 1)
- ROS1 (ROS proto-oncogene 1, receptor tyrosine kinase)
- PTK2 (protein tyrosine kinase 2)
- PCNA (proliferating cell nuclear antigen)
- NFYB (nuclear transcription factor Y subunit beta)
- KRT20 (keratin 20)
- SCNN1A (sodium channel epithelial 1 subunit alpha)
- NQO1 (NAD(P)H quinone dehydrogenase 1)
- CCND1 (cyclin D1)
- TOX3 (TOX high mobility group box family member 3)
- CPE (carboxypeptidase E)
- SMURF2 (SMAD specific E3 ubiquitin protein ligase 2)
- H2AX (H2A.X variant histone)
- AHNAK (AHNAK nucleoprotein)
- ASCL1 (achaete-scute family bHLH transcription factor 1)
- NKX2-1 (NK2 homeobox 1)
- AMIGO2 (adhesion molecule with Ig like domain 2)
- ALDH3A2 (aldehyde dehydrogenase 3 family member A2)
- CLEC3B (C-type lectin domain family 3 member B)
- ABCC3 (ATP binding cassette subfamily C member 3)
- AGER (advanced glycosylation end-product specific receptor)
- TACC1 (transforming acidic coiled-coil containing protein 1)
- XBP1 (X-box binding protein 1)
- CYB5A (cytochrome b5 type A)
- FABP1 (fatty acid binding protein 1)
- TUBB (tubulin beta class I)
- AHCYL2 (adenosylhomocysteinase like 2)
- PLS1 (plastin 1)
- MARCO (macrophage receptor with collagenous structure)
- ETHE1 (ETHE1 persulfide dioxygenase)
- MED13L (mediator complex subunit 13L)
- STOM (stomatin)
- COX7A1 (cytochrome c oxidase subunit 7A1)
- SDC1 (syndecan 1)
- HEPH (hephaestin)
- PFN2 (profilin 2)
- TTK (TTK protein kinase)
- PON2 (paraoxonase 2)
- TUBB2B (tubulin beta 2B class IIb)
- CBR1 (carbonyl reductase 1)
- PRSS3 (serine protease 3)
- MGLL (monoglyceride lipase)
- CD74 (CD74 molecule)
- PGC (progastricsin)
- FHL1 (four and a half LIM domains 1)
- PAFAH1B3 (platelet activating factor acetylhydrolase 1b catalytic subunit 3)
- NR3C2 (nuclear receptor subfamily 3 group C member 2)
- FRMD4B (FERM domain containing 4B)
- RFC4 (replication factor C subunit 4)
- CYP3A5 (cytochrome P450 family 3 subfamily A member 5)
- ACSM3 (acyl-CoA synthetase medium chain family member 3)
- CDK1 (cyclin dependent kinase 1)
- UBE2S (ubiquitin conjugating enzyme E2 S)
- HSD17B6 (hydroxysteroid 17-beta dehydrogenase 6)
- CTSH (cathepsin H)
- ICAM2 (intercellular adhesion molecule 2)
- SATB2 (SATB homeobox 2)
- MTRR (5-methyltetrahydrofolate-homocysteine methyltransferase reductase)
- FEN1 (flap structure-specific endonuclease 1)
- PTPN4 (protein tyrosine phosphatase non-receptor type 4)
- AOC3 (amine oxidase copper containing 3)
- DDC (dopa decarboxylase)
- RAMP2 (receptor activity modifying protein 2)
- PHLDA2 (pleckstrin homology like domain family A member 2)
- NOX1 (NADPH oxidase 1)
- PDIA3 (protein disulfide isomerase family A member 3)
- CAV1 (caveolin 1)
- CSNK1D (casein kinase 1 delta)
- TFF3 (trefoil factor 3)
- FOLR1 (folate receptor alpha)
- CDX1 (caudal type homeobox 1)
- UNG (uracil DNA glycosylase)
- GPD1L (glycerol-3-phosphate dehydrogenase 1 like)
- FOXA1 (forkhead box A1)
- AKR1C2 (aldo-keto reductase family 1 member C2)
- NPEPPS (aminopeptidase puromycin sensitive)
- ALDH3B1 (aldehyde dehydrogenase 3 family member B1)
- PCSK1 (proprotein convertase subtilisin/kexin type 1)
- CDC42EP1 (CDC42 effector protein 1)
- SERPING1 (serpin family G member 1)
- ODC1 (ornithine decarboxylase 1)
- CFD (complement factor D)

Gene list: 11707567-SuppTable1
Study: PMID:11707567
Link: http://genesigdb.org/genesigdb/signaturedetail.jsp?signatureId=11707567-SuppTable1
